Malignant mixed Mullerian tumor
Homo sapiens, Enrichr library Rare Diseases GeneRIF Gene Lists

Set type: genes associated with a disease
Resource: https://www.ncbi.nlm.nih.gov/gene/about-generif

Genes (31):
S100A4, RASSF1, ARID1A, ASTL, ERBB2, PAX8, CAV3, CDKN2A, ELAPOR1, HBEGF, TP63, SOX2, WT1, EGFR, NAPSA, CLU, ZEB1, NKX2-1, PCNA, GHRHR, KRAS, NTN4, AMHR2, TP53, MKI67,
PIK3CA, ISL1, TOMM40, EWSR1, GHRH, PAX2
